# REEP5

Organism: Homo sapiens
Source: Enrichr library BioPlex 2017
Set type: proteins that physically interact with the named protein or belong to its complex
Resource: http://bioplex.hms.harvard.edu/

Genes (39):
ABCC4, AKAP1, ATP1B3, ATP6V0E1, C3AR1, CLEC5A, EBP, FAM241A, FAM241B, FAM3C, FPR2, GALNT16, GALNT7, GDE1, GPR107, IFNA21, KDSR, KLRF1, LITAF, MFN2, MIMS2, MTCL3, NCAM1, PLP1, PLSCR1,
PRAF2, RABAC1, REEP6, RETREG3, RNFT1, SCAMP1, SCAMP4, SGCZ, TM4SF18, TMEM128, TMEM68, TMPPE, TMUB2, TSPAN11
